Disease: Patella aplasia-hypoplasia
Species: Homo sapiens
Database: DisGeNET, all sources
UMLS: C1868577
Class: Finding

Score 0.1 to 0.3 (20):
FLNB LMX1B ORC1 DPF2 SMARCA4 SMARCB1 SMARCC2 SMARCE1 SOX4 SOX11 GDF5 ARID1A CDC45 RECQL4 TBX4 RBM8A ORC6 ARID1B FKBP10 ARID2
